microRNA set: neuromuscular process controlling balance (GO:0050885)
Species: Homo sapiens
Database: miEAA, GO Annotations indirect mature

microRNAs (107):
- hsa-miR-877-3p
- hsa-miR-5582-3p
- hsa-miR-6867-5p
- hsa-miR-548ar-3p
- hsa-miR-32-5p
- hsa-miR-4718
- hsa-miR-877-5p
- hsa-miR-1915-5p
- hsa-miR-335-5p
- hsa-miR-101-3p
- hsa-miR-4295
- hsa-miR-4999-5p
- hsa-miR-454-3p
- hsa-miR-375-3p
- hsa-miR-483-3p
- hsa-miR-4671-3p
- hsa-miR-4301
- hsa-miR-302a-5p
- hsa-miR-7-5p
- hsa-miR-3191-3p
- hsa-miR-15b-5p
- hsa-miR-7853-5p
- hsa-miR-92a-3p
- hsa-miR-1537-5p
- hsa-miR-6513-3p
- hsa-miR-196a-5p
- hsa-miR-607
- hsa-miR-3156-3p
- hsa-miR-20b-5p
- hsa-miR-548a-3p
- hsa-miR-1250-3p
- hsa-miR-93-5p
- hsa-miR-4320
- hsa-miR-301b-3p
- hsa-miR-339-5p
- hsa-miR-301a-3p
- hsa-miR-548e-3p
- hsa-miR-6763-5p
- hsa-miR-215-5p
- hsa-miR-219b-3p
- hsa-miR-6818-5p
- hsa-miR-451b
- hsa-miR-16-5p
- hsa-miR-548az-3p
- hsa-miR-4271
- hsa-miR-6499-3p
- hsa-miR-9-3p
- hsa-miR-6732-3p
- hsa-miR-498-5p
- hsa-miR-6716-5p
- hsa-miR-4742-3p
- hsa-miR-105-5p
- hsa-miR-376c-5p
- hsa-miR-4725-3p
- hsa-miR-376b-5p
- hsa-miR-6780b-5p
- hsa-miR-3691-5p
- hsa-miR-4752
- hsa-let-7e-5p
- hsa-miR-6857-5p
- hsa-miR-450a-2-3p
- hsa-miR-616-5p
- hsa-miR-124-3p
- hsa-miR-885-5p
- hsa-miR-184
- hsa-miR-136-5p
- hsa-miR-519d-3p
- hsa-miR-548f-3p
- hsa-miR-130a-3p
- hsa-miR-192-5p
- hsa-miR-6516-5p
- hsa-miR-616-3p
- hsa-miR-3671
- hsa-miR-548as-3p
- hsa-miR-630
- hsa-miR-10b-5p
- hsa-miR-106b-5p
- hsa-miR-574-5p
- hsa-miR-18a-5p
- hsa-miR-92b-5p
- hsa-miR-20a-5p
- hsa-miR-92b-3p
- hsa-miR-3150a-3p
- hsa-miR-502-5p
- hsa-miR-548z
- hsa-miR-7114-5p
- hsa-miR-219a-2-3p
- hsa-miR-6771-3p
- hsa-miR-548h-3p
- hsa-miR-10a-5p
- hsa-miR-2110
- hsa-miR-15a-5p
- hsa-miR-130b-3p
- hsa-miR-6810-5p
- hsa-miR-455-3p
- hsa-miR-3666
- hsa-miR-195-5p
- hsa-miR-100-5p
- hsa-miR-548d-3p
- hsa-miR-17-5p
- hsa-miR-8056
- hsa-miR-548ac
- hsa-miR-6841-3p
- hsa-miR-548bb-3p
- hsa-miR-155-5p
- hsa-miR-532-3p
- hsa-let-7i-5p
